Gene set: PMC9338292-41467 2022 32098 MOESM5 ESM.xlsx-3-hour KL Down-Supplementary Data2 Genes Differentially Expressed With 3-Hour KL Treatment
Species: Homo sapiens
Database: Enrichr library Rummagene signatures
Study: PMC9338292
Set type: gene sets mined from supplementary tables of open-access papers
Resource: https://rummagene.com/

Labelled down (23):
AHRR, BCDIN3D, COL1A2, CXCR1, DGAT2, FDXACB1, GSPT2, HOXA1, HOXC11, HTR1B, KBTBD7, MARS2, MAT2A, MEGF8, OTX1, RBM12B, RNASEL, RPUSD2, S1PR5, SLFN12, SLFN12L, TXNIP, ZBTB45
